Organism: Mus musculus
Source: TransmiR v3, ChIP-seq

Level 1: binding at a predicted promoter (8):
mmu-mir-135b, mmu-mir-9-3, mmu-mir-10a, mmu-mir-615, mmu-mir-9718, mmu-mir-12200, mmu-mir-101c, mmu-mir-5135

Level 2: binding at a promoter supported by high-throughput data (10):
- mmu-mir-10b
- mmu-mir-1231
- mmu-mir-1898
- mmu-mir-3108
- mmu-mir-346
- mmu-mir-3473g
- mmu-mir-6241
- mmu-mir-6405
- mmu-mir-6964
- mmu-mir-763

Transcription factor: Pspc1 (paraspeckle protein 1)
